Organism: Mus musculus
Source: Enrichr library MGI Mammalian Phenotype Level 4 2024
Set type: genes associated with a phenotype
Resource: http://www.informatics.jax.org/

Genes (16):
Ace Adamts1 Agt Aprt C1galt1 Glis2 Gpc3 Lgmn Mxi1 Pja2 Ptgis Ptgs2 REN Slc2a9 Slc3a1 Slc7a7

Gene list: Kidney Cortex Atrophy MP:0011423
